# GO0048762 mesenchymal cell differentiation

Organism: Rattus norvegicus
Source: miEAA, miRWalk GO mature

microRNAs (3):
- rno-miR-214-3p
- rno-miR-31a-5p
- rno-miR-494-3p
